Compounds and their targets, DrugCentral
Organism: Glycine max

disufenton: Lipoxygenase (Q39829; pIC50 4.24; unclassified)
disufenton: Lipoxygenase (Q39829; pIC50 4.24; unclassified)
linoleic acid: Seed linoleate 13S-lipoxygenase-1 (LOX1.1; pIC50 6; enzyme)
masoprocol: Lipoxygenase (Q39829; pIC50 4.29; unclassified)
masoprocol: Seed linoleate 13S-lipoxygenase-1 (LOX1.1; pIC50 6.74; enzyme)
oleic acid: Seed linoleate 13S-lipoxygenase-1 (LOX1.1; pKi 4.66; enzyme)
